Gene set: GOBP_CELLULAR_RESPONSE_TO_IONIZING_RADIATION
Species: Mus musculus
Database: MSigDB 2026.2.Mm, GO biological process
Description: cellular response to ionizing radiation
Exact source: GO:0071479

Members (77):
Atm, Atr, Babam2, Bard1, Bbc3, Bcl2l1, Blm, Brca1, Brca2, Brcc3, Brcc3dc, Ccnd2, Cdkn1a, Cdkn2a, Chek2, Clock, Cryab, Cyba, Ddias, Ect2, Eef1d, Egr1, Elk1, Fbxo4, Fignl1,
Gadd45a, Gata3, Grb2, Gtf2h5, H2ax, Hras, Hsf1, Hus1, Ifi207, Ino80, Ints7, Itgb6, Kdm1a, Kdm4d, Lcn2, Lig4, Map3k20, Mapk14, Mdm2, Net1, Nipbl, Nucks1, Prap1, Rad1, Rad51,
Rad51ap1, Rad9a, Rad9b, Rhno1, Rhob, Rnf4, Rpl26, Sfrp1, Sfrp2, Sirt1, Snai2, Spidr, Swi5, Tank, Tgfb1, Tlk2, Tmem109, Tnf, Tnks1bp1, Trex1, Trp53, Tspyl5, Wrn, Xrcc5, Xrcc6,
Yap1, Zmpste24
